Organism: Homo sapiens
Source: Rat Genome Database disease ontology annotations
Evidence codes: IAGP association of genotype and phenotype

Genes annotated directly (1):
- GNPTAB: IAGP from ClinVar; IAGP from OMIM; IAGP from ClinVar PMID:15633164; 13 more

Disease: mucolipidosis III alpha/beta
A mucolipidosis that has material basis in mutation in the gene encoding the alpha/beta-subunits precursor gene of GLcNAc-phosphotransferase.
Identifier: DOID:0080071
Synonyms: ML III; ML IIIA; ML III alpha/beta; mucolipidosis III; mucolipidosis IIIA; mucolipidosis type 3 A
Parent terms: is a autosomal recessive disease; is a mucolipidosis; is a glycoproteinosis
